Transcription factor: EHF (ETS homologous factor) (part 2 of 5)
Species: Homo sapiens
Database: UniBind robust binding sites
Method: ChIP-seq peaks with a well-placed motif match, within 1000 bases of a transcription start site; from most of the collection's experiments

Genes with a site, most supported first, continued:
SEPTIN2, D2HGDH, AC114730.1, RBCK1, CSNK2A1, FAM110A, PSMF1, AL110114.1, STK35, IDH3B, ENSG00000228293, SLC4A11, AL109976.1, DNAAF9, RNF24, SHLD1, JAG1, AL132765.2, SNX5, MGME1, OVOL2, DZANK1, POLR3F, RBBP9, SEC23B,
SMIM26, ENSG00000284776, LINC00652, LCDR, RIN2, CFAP61, CRNKL1, ENSG00000230400, LOC124904963, THBD, ENSG00000234832, BCL2L1, TM9SF4, KIF3B, ENSG00000287850, CBFA2T2, RALY, RALY-AS1, RPS2P1, AHCY, PIGU, ENSG00000231034, PROCR, ENSG00000235214, UQCC1,
ENSG00000204183, ROMO1, NFS1, RBM39, ENSG00000289872, AAR2, SRC, AL109614.1, CTNNBL1, RALGAPB, OSER1, OSER1-DT, MIR3646, SLPI, SYS1, SYS1-DBNDD2, DBNDD2, DNTTIP1, WFDC3, ACOT8, ZSWIM3, SLC35H1, LOC124904917, GAPDHP54, LOC100131496,
ARFGEF2, STAU1, DDX27, SNORD12, SLC9A8, SPATA2, PTPN1, RPSAP1, AURKA, CSTF1, RTF2, TFAP2C, NELFCD, ENSG00000285091, MTG2, ENSG00000289537, ENSG00000130703, RPS21, RPS21-DT, CABLES2, DIDO1, GID8, YTHDF1, ARFRP1, ZGPAT,
ENSG00000268858, TPD52L2, SAMD10, PRPF6, MYT1, ATP5PF, GABPA, AP001442.1, LTN1, USP16, AF129075.2, ENSG00000156273, TIAM1-AS1, SYNJ1, PAXBP1-AS1, IFNAR1, ENSG00000289238, SETD4, ENSG00000236677, RNU6-992P, MORC3, AP000692.2, LOC105369308, AP001432.1, VPS26C,
AP001412.1, DYRK1A, ETS2, ENSG00000205622, BRWD1, ENSG00000255568, AP006748.1, PCSEAT, ENSG00000227702, ABCG1, LINC01671, TMEM97P1, MCM3AP, YBEY, IL17RA, BCL2L13, ATP6V1E1, LINC00896, KLHL22, MED15, PPM1F, ENSG00000224086, TOP3B, IGLVI-42, KIAA1671,
TFIP11, TFIP11-DT, Z99774.1, ENSG00000275942, MIATNB, ENSG00000276991, CHEK2, HSCB, XBP1, THOC5, ZMAT5, UQCR10, ASCC2, TBC1D10A, SF3A1, CCDC157, RNU6-564P, AC004832.4, AC004832.5, SFI1, Z82244.1, MCM5, TXN2, ENSG00000287236, ENSG00000100101,
NOL12, ANKRD54, EIF3L, TOMM22, ENSG00000228274, APOBEC3B, MIEF1, RPS19BP1, TNRC6B, MRTFA, EP300, MIR1281, L3MBTL2, ENSG00000235513, RANGAP1, PMM1, SNU13, C22orf46P, CENPM, POLDIP3, Z93241.1, RNU12, PACSIN2, LOC730668, ENSG00000235159,
ENSG00000289044, ENSG00000197182, MIR6821, MOV10L1, TRABD, TUBGCP6, ENSG00000288871, TRNT1, LOC124906209, THUMPD3, AC026191.1, THUMPD3-AS1, SETD5, JAGN1, FANCD2, ENSG00000291078, VHL, LOC102723663, ATG7, VGLL4, XPC, LSM3, RBSN, ENSG00000289750, RNU6-454P,
ANKRD28, TBC1D5, LOC105376975, RAB5A, EFHB, KAT2B, SGO1, ENSG00000231304, RPL15, NKIRAS1, NGLY1, AZI2, ZCWPW2, ENSG00000283563, RBMS3, RBMS3-AS3, ENSG00000223899, PDCD6IP, PDCD6IP-DT, VILL, OXSR1, GORASP1, TTC21A, ENSG00000284669, AC092053.2,
RPSA, AC099541.1, ENSG00000186448, ENSG00000233509, SACM1L, ENSG00000230530, LZTFL1, AC099782.2, ALS2CL, CCDC12, SETD2, ENSG00000227398, CAMP, PLXNB1, TREX1, ENSG00000228350, IP6K2, DALRD3, NDUFAF3, MIR191, CCDC71, USP4, APEH, TRAIP, SEMA3F-AS1,
MIR5787, GNAI2, TMEM115, HEMK1, CISH, MAPKAPK3, DCAF1, TEX264, LOC124906237, ENSG00000280422, ENSG00000285685, POC1A, GLYCTK, GLT8D1, SPCS1, DCP1A, WNT5A, SPATA12, ARF4, ENSG00000272146, DENND6A, DENND6A-DT, FAM3D, PTPRG, PSMD6,
ENSG00000239926, SLC25A26, EIF4E3, SHQ1, CGGBP1, ZNF654, LOC128031834, C3orf38, DCBLD2, AC091212.1, COL8A1, TRMT10C, PCNP, RPL24, ENSG00000244119, CEP97, ENSG00000240766, TMPRSS7, SLC35A5, ATG3, GTPBP8, AC074044.1, USF3, NAA50, ZBTB20,
AC026341.1, ENSG00000288896, POGLUT1, TIMMDC1, ENSG00000272662, COX17, GOLGB1, ENSG00000288868, CSTA, WDR5B, ENSG00000242531, WDR5B-DT, PARP9, DTX3L, CCDC14, ZNF148, ENSG00000289324, ALG1L1P, ALDH1L1, ENSG00000288769, RUVBL1, RPN1, RAB7A, RAB43, ISY1,
ISY1-RAB43, ENSG00000288996, HMCES, AC137695.3, ACP3, ANAPC13, CEP63, ENSG00000288700, NME9, COPB2, COPB2-DT, AC117383.1, RASA2, ATR, PLS1, ENSG00000279320, PLSCR1, HPS3, SERP1, EIF2A, SIAH2, ENSG00000289005, MBNL1, MBNL1-AS1, ENSG00000290079,
SSR3, TIPARP, LINC00886, ENSG00000230457, LINC00881, CCNL1, RSRC1, PDCD10, MECOM, RPL22L1, EIF5A2, AC061708.1, ECT2, TBL1XR1, MFN1, MTHFD2P7, NDUFB5, MRPL47, ENSG00000288698, RPL7L1P8, EIF2B5, ENSG00000272721, ALG3, EEF1AKMT4, EEF1AKMT4-ECE2,
VPS8, LIPH, ENSG00000197099, EIF4A2, AC112907.3, OPA1, EEF1A1P23, ENSG00000229155, LINC02026, AC080129.1, ENSG00000289385, LSG1, XXYLT1, APOD, TFRC, PCYT1A, RNF168, FBXO45, WDR53, AC128709.1, RUBCN, ZNF141, ENSG00000248564, AC079140.6, PIGG,
ZNF721, UVSSA, AC147067.1, NSD2, RNF4, S100P, ENSG00000279859, TBC1D14, AC097382.3, SH3TC1, ACOX3, TRMT44, SLC2A9-AS1, WDR1, RNA5SP155, ENSG00000289865, CPEB2-DT, PI4K2B, SEPSECS, ENSG00000281501, PGCKA1, LIAS, RPL9, UGDH, UGDH-AS1,
SMIM14, SMIM14-DT, SLC30A9, LNX1, LNX1-AS2, TMEM165, EXOC1, POLR2B, NOA1, CENPC, UBA6, UBA6-DT, ANKRD17, ANKRD17-DT, CXCL2, ENSG00000289241, BTC, RCHY1, THAP6, G3BP2, SDAD1, SCARB2, FAM47E, STBD1, ENSG00000289515,
CCNI, ENSG00000289496, CNOT6L, MRPL1, HNRNPD, ENSG00000272677, PLAC8, HELQ, MRPS18C, WDFY3, WDFY3-AS2, ENSG00000284968, NUDT9, HERC6, HERC5, PYURF, PIGY, PIGY-DT, HERC3, FAM13A, STPG2, RAP1GDS1, ENSG00000214559, DAPP1, DNAJB14,
DDIT4L, DDIT4L-AS1, NFKB1, AF213884.3, UBE2D3, ENSG00000246560, SLC9B1, GSTCD, INTS12, DKK2, RPL34, RPL34-DT, OSTC, GAR1, GAR1-DT, ELOVL6, ENSG00000288913, ENSG00000230671, SEC24D, SPRY1, C4orf33, ELMOD2, USP38, USP38-DT, ENSG00000151611,
AC097372.1, SLC10A7, TMEM184C, ENSG00000251298, PRMT9, SH3D19, LINC02273, ARFIP1, TIGD4, TLR2, ENSG00000250910, TMEM144, ETFDH, C4orf46, PPID, RAPGEF2, SMIM31, FAM218A, TMEM192, CBR4, ENSG00000251445, HPF1, SPATA4, SPCS3-AS1, IRF2,
IRF2-DT, AC099343.4, ENSG00000271538, AC084871.1, FRG1, FRG1-DT, ENSG00000248925, PDCD6, PDCD6-AHRR, NSUN2, SRD5A1, LINC02236, CCT5, ATPSCKMT, DAP, DAP-DT, ZNF622, ENSG00000289112, TARS1, ENSG00000249572, TTC23L, TTC23L-AS1, RAD1, BRIX1, SKP2,
LMBRD2, NUP155, WDR70, EGFLAM-AS5, OSMR, ENSG00000249740, RPL37, CARD6, RIMOC1, ENSG00000251131, ENSG00000177738, CCL28, EMB, PARP8, ENSG00000289056, ARL15, ENSG00000288957, GPX8, SLC38A9, PDE4D, ENSG00000269961, ERBIN, ENSG00000248846, CCDC125, FCHO2,
ENSG00000272081, BTF3, ENSG00000272525, NSA2, GFM2, POC5, AGGF1, ENSG00000285000, AP3B1, HOMER1, AC026726.1, XRCC4, TMEM167A, COX7C, MIR4280, RASA1, TMEM161B, TMEM161B-DT, AC123595.1, AC123595.2, ARRDC3-AS1, RFESD, GGCTP1, RGMB, RGMB-AS1,
ENSG00000272523, ENSG00000289260, SLC25A46, ATG12, AP3S1, SEMA6A, SEMA6A-AS2, SRFBP1, CEP120, CSNK1G3, ENSG00000288766, ENSG00000250602, C5orf63, ENSG00000279446, AC011416.3, HINT1, FNIP1, ENSG00000273217, ENSG00000279584, CDKL3, AC005355.1, HNRNPA0, ETF1, ENSG00000289155, CTNNA1,
CTNNA1-AS1, STING1, EIF4EBP3, SRA1, RPL36P11, ENSG00000288892, TAF7, ENSG00000288095, DIAPH1, ENSG00000228737, NR3C1, RBM27, RBM27-POU4F3, TCERG1, GRPEL2, ENSG00000285736, HMGXB3, TIGD6, ENSG00000253852, MYOZ3, ENSG00000250309, RBM22, ZNF300, TNIP1, ENSG00000289970,
SAP30L, SAP30L-AS1, LARP1, MIR378H, CNOT8, UBLCP1, ENSG00000288764, LINC02159, RARS1, FBXW11, ENSG00000288799, ENSG00000288737, CREBRF, CPEB4, LINC01411, RNF44, GRK6, ENSG00000248996, ZNF354A, MAML1, MGAT1, ENSG00000280161, LINC00847, HEIH, ZFP62,
RACK1, SNORD95, ENSG00000233937, EXOC2, ENSG00000271727, GMDS, GMDS-DT, SERPINB1, FAM50B, RIOK1, CAGE1, TFAP2A-AS2, ENSG00000183674, ENSG00000229401, GCNT2P1, PAK1IP1, C6orf52, HIVEP1, ENSG00000145979, ENSG00000289257, SIRT5, NOL7, ENSG00000261071, FAM8A1, ENSG00000286885,
NUP153, ENSG00000272269, KDM1B, AL022726.1, ENSG00000227803, E2F3, ENSG00000289981, TDP2, ACOT13, CARMIL1, TRIM38, H2AC6, H2BC4, ENSG00000291336, BTN2A1, ABT1, H2BC12, LINC01012, ZKSCAN8, ZSCAN9, ZKSCAN4, ZKSCAN3, ZSCAN12, TRIM27, RNF39,
TRIM26, TRIM39, HCG18, ENSG00000270604, HLA-E, FLOT1, ENSG00000272273, HCG20, HCG27, AL662844.4, MICA, ENSG00000288587, DDX39B, SNORD84, DDX39B-AS1, NFKBIL1, ATP6V1G2, APOM, BAG6, LY6G5C, LSM2, HSPA1B, ENSG00000289829, ATF6B, BRD2,
AL645941.3, SLC39A7, RXRB, B3GALT4, PFDN6, WDR46, MIR6834, RGL2, ENSG00000289100, DAXX, KIFC1, CUTA, SNRPC, TAF11, DEF6, MAPK14, KCTD20, PXT1, ZFAND3, ZFAND3-DT, SAYSD1, OARD1, TFEB, PRICKLE4, TOMM6,
C6orf132, UBR2, TBCC, RPL7L1, CNPY3, ENSG00000287825, CUL7, CUL9, ABCC10, YIPF3, POLR1C, MRPS18A, CDC5L, MCM3, DST, BEND6, PRIM2, CD109, CD109-AS1, COX7A2, CYB5R4, TBX18, SNX14, SYNCRIP, ENSG00000271793,
ORC3, RARS2, AKIRIN2, RNGTT, ENSG00000280277, ENSG00000289931, MDN1, PNISR, ENSG00000228506, TSTD3P, PRDM1, ATG5, CD164, AL359711.2, WASF1, CDC40, CDK19, AMD1, TRAF3IP2, LINC02518, MARCKS, ENSG00000228624, FRK, NUS1, ENSG00000289372,
SMPDL3A, RNF217, TRMT11, ECHDC1, AL034349.1, LAMA2, ARHGAP18, MED23, ENPP3, SGK1, AL355881.1, AHI1, AHI1-DT, BCLAF1, LOC124901408, HEBP2, ENSG00000215878, LOC124900217, CCDC28A, CCDC28A-AS1, REPS1, ABRACL, CITED2, LOC102723690, ADGRG6,
SF3B5, GRM1, AL138916.2, STXBP5, UST, MTRF1L, SCAF8, SRP72P2, RSPH3, TAGAP-AS1, MRPL18, TCP1, AGPAT4, PACRG, PRKN, WDR27, C6orf120, ENSG00000285733, ERMARD, DYNLT2, LINC03014, LINC03015, DNAAF5, PRKAR1B, COX19,
AP5Z1, TNRC18, AC092171.4, ENSG00000235944, ENSG00000291099, AC004895.1, CCZ1B, C1GALT1, LOC105375170, HDAC9, TOMM7, ENSG00000286703, NUP42, IGF2BP3, CCDC126, FAM221A, AC006026.3, SKAP2, TAX1BP1, TAX1BP1-AS1, MIR550A1, MIR550B1, ENSG00000281039, LSM5, AVL9,
ANLN, MATCAP2, ENSG00000188185, ENSG00000259826, CDK13, COA1, DBNL, ENSG00000288746, YKT6, NUDCD3, DDX56, PPIA, FASTKD4, RNU6-1091P, SEC61G, SEC61G-DT, EGFR, CHCHD2, CRCP, ENSG00000290090, LOC100996437, ENSG00000289015, RABGEF1, AC027644.3, TMEM248,
SBDS, TYW1, NSUN5, ABHD11, SNORA14A, HSPB1, PTPN12, DMTF1, DMTF1-AS1, AC003991.1, STEAP4, ENSG00000270812, ENSG00000105793, ENSG00000280440, FZD1, ANKIB1, KRIT1, ENSG00000285953, ENSG00000289027, GATAD1, TMBIM7P, CDK6-AS1, MIR591, SEM1, SDHAF3,
TECPR1, ZNF789, ZSCAN25, ZNF3, MCM7, AP4M1, LAMTOR4, ENSG00000288976, TRAPPC14, ZCWPW1, MEPCE, GNB2, SRRT, AP1S1, FIS1, ENSG00000224415, PMPCB, ATXN7L1, AC005050.3, DNAJB9, THAP5, DOCK4, ZNF277, SMIM30, ENSG00000289630,
ING3, ZNF800, GCC1, ENSG00000289434, METTL2B, AHCYL2, STMP1, UBN2, LUC7L2, MKRN1, MRPS33, SSBP1, WEE2-AS1, OR9A4, TRBV13, TPK1, ZNF786, ZNF398, ZNF425, RN7SL521P, ACTR3C, LRRC61, ENSG00000188707, CDK5, SLC4A2,
ABCF2, ABCF2-H2BK1, PRKAG2, LINC01003, XRCC2, NCAPG2, ERICH1, MCPH1, MCPH1-DT, ERI1, ENSG00000248538, TNKS, CTSB, PCM1, ASAH1, ENSG00000245281, NAT1, PDLIM2, CCAR2, RHOBTB2-AS1, CHILL1, ADAM28, PPP2R2A, ELP3, INTS9,
HMBOX1, LINC00589, LEPROTL1, DCTN6, DCTN6-DT, UBXN8, MAK16, TTI2, SNORD13, BAG4, LSM1, ENSG00000289603, POLB, THAP1, ENSG00000286837, FNTA, ENSG00000290028, MCM4, RB1CC1, ENSG00000288818, TMEM68, TGS1, LYN, RPS20, SNORD54,
ENSG00000253603, CHCHD7, SDCBP, YTHDF3, ENSG00000270673, AC104232.2, MYBL1, RDH10, RPL7, STAU2-AS1, ELOC, LY96, GDAP1, AC103952.1, HNF4G, TPD52, ENSG00000276418, IMPA1, RMDN1, OSGIN2, OTUD6B, OTUD6B-AS1, SLC26A7, RBM12B, RBM12B-DT,
RBM12B-AS1, ENSG00000261437, AC068189.1, CFAP418, RPL30, ENSG00000288752, PABPC1, SLEAR, ZNF706, LOC101927245, ENSG00000253669, AZIN1, ENSG00000289653, ENSG00000253320, EIF3E, EBAG9, EBAG9UORF, SAMD12, ENSG00000281641, TNFRSF11B, DSCC1, SACK1A, ENSG00000253258, FBXO32, LOC101927588,
ZNF572, LRATD2, ENSG00000253438, PVT1, MIR1204, GSDMC, ENSG00000253720, TMEM71, ST3GAL1, ENSG00000261220, ENSG00000289050, DENND3-AS1, SLC45A4, ENSG00000255050, ZNF623, SACK1H, IQANK1, MIR4664, EXOSC4, AC109322.1, ENSG00000290230, SHARPIN, MAF1, CPSF1, AC233992.3,
PPP1R16A, ZNF251, COMMD5, ZNF252P-AS1, ZNF252P, PUM3, ENSG00000289552, RFX3, ENSG00000232104, ENSG00000288963, AL137071.1, PLPP6, SPATA6L, ECM1P1, UHRF2, HAUS6, KLHL9, MTAP, ENSG00000264545, TUBB8P1, TOPORS, TZMP1, ENSG00000288684, NDUFB6, B4GALT1,
B4GALT1-AS1, CHMP5, BAG1, DNAI1, FAM219A, STOML2, ARHGEF39, TLN1, CREB3, MIR6853, RNF38, AL512604.3, EBLN3P, ZCCHC7, LOC105376034, POLR1E, TOMM5, ENSG00000256966, TRMT10B, EXOSC3, ENSG00000291061, NMRK1, OSTF1, GCNT1, UBQLN1,
UBQLN1-AS1, NAA35, CDK20, AL390791.1, CKS2, SECISBP2, SYK, LINC02957, ENSG00000289123, SPTLC1, CENPP, NOL8, IPPK, FAM120AOS, AOPEP, AL157936.1, CDC14B, TDRD7, AL512590.3, TBC1D2, ERP44, INVS, ZNF189, MRPL50, RAD23B,
LOC100288416, TMEM245, TXN, LPAR1, INIP, SNX30, SNX30-DT, FKBP15, SLC31A1, PRPF4, CDC26, ALAD, RGS3, ATP6V1G1, AL157829.1, FBXW2, B3GALT9, DAB2IP, RABGAP1, ENSG00000286718, PSMB7, RPL35, ARPC5L, GAPVD1, MAPKAP1,
NIBAN2, STXBP1, CDK9, MIR3960, MIR2861, FPGS, DPM2, PTGES2, PTGES2-DT, LCN2, TRUB2, COQ4, ODF2, ZDHHC12, ENSG00000223478, LRRC8A, KYAT1, PTPA, AL161785.2, ENSG00000204055, LINC01503, LOC124900275, TOR1A, ENSG00000288956, FUBP3,
ABL1, NUP214, ENSG00000289000, REXO4, RNU6ATAC, RXRA, MIR4669, MRPS2, PIERCE1, PMPCA, ENTR1, PHPT1, ENSG00000288873, ENSG00000148362, TPRN, TMEM203, NDOR1, RNF229, RNF224, TOR4A, PNPLA7, PHEX, POLA1, RPGR, DDX3X,
UBA1, UXT, UXT-AS1, ZNF182, SPACA5, TBC1D25, PHF8, GNL3L, MAGEH1, MIR4536-2, MIR4536-1, LAS1L, IGBP1, OGT, PGK1, ATP7A, ENSG00000248503, CSTF2, TRMT2B, BTK, RPL36A, RPL36A-HNRNPH2, GLA, HNRNPH2, MORF4L2,
ENSG00000231154, SLC25A53, TBC1D8B, NXT2, ALG13, STEEP1, ZBTB33, CUL4B, MCTS1, XIAP, AIFM1, AL139234.1, SLC25A14, RAP2C, RAP2C-AS1, IKBKG, VAMP7, LINC01409, ENSG00000291215, ISG15, AL645608.1, AL645608.8, SCNN1D, MRPL20, ATAD3A,
SSU72, SSU72-AS1, NADK, GNB1, AL590822.1, HES5, AL139246.5, ENSG00000289610, AL008733.1, CEP104, DFFB, RPL22, ICMT-DT, ACOT7, KLHL21, PARK7, ERRFI1, MIR34AHG, LNCTAM34A, SLC25A33, PIK3CD, CTNNBIP1, LZIC, NMNAT1, AL357140.2,
KIF1B, CENPS, CENPS-CORT, AL139424.1, DFFA, PEX14, SRM, MFN2, AL096840.2, MIIP, ENSG00000235084, ENSG00000237301, AL355994.3, AL451042.1, CPLANE2, FBXO42, NECAP2, NBPF1, CROCCP2, LOC107985101, LOC105376805, RNU1-2, BX284668.6, ENSG00000290122, ENSG00000288636,
SDHB, KLHDC7A, UBR4, MICOS10, MICOS10-DT, ENSG00000270136, OTUD3, SH2D5, AL663074.1, HP1BP3, RAP1GAP, USP48, ZBTB40, KDM1A, TEX46, E2F2, LOC107984928, HMGCL, SRSF10, GRHL3, NIPAL3, SRRM1, ENSG00000259984, TMEM50A, MTFR1L,
AL020996.1, AUNIP, AL033528.2, PAQR7, PAFAH2, ZNF593, C1orf232, CNKSR1, UBXN11, ARID1A, ENSG00000290006, GPN2, NUDC, SLC9A1, MAP3K6, STX12, AL020997.2, PPP1R8, ENSG00000286433, XKR8, AL512288.1, EYA3, PTAFR, AL353622.2, SESN2,
RCC1, SNHG3, SNORA73A, SNORA73B, ENSG00000231468, TRNAU1AP, GMEB1, YTHDF2, ENSG00000289291, EPB41, MECR, AC092265.1, PUM1, SNRNP40, ZCCHC17, SERINC2, TINAGL1, ENSG00000229167, PEF1, ENSG00000235790, AC114488.3, COL16A1, AL354919.2, SPOCD1, AL354919.1,
PTP4A2, LOC128031832, TMEM39B, AL445248.1, KPNA6, TXLNA, ENSG00000290045, BSDC1, NHSL3, AZIN2, GJB5, GJB4, GJB3, TMEM35B, ENSG00000284773, ZMYM6, ZMYM1, ENSG00000271741, CLSPN, THRAP3, AL591845.1, STK40, OSCP1, GNL2, AL513220.1,
AIRIM, CDCA8, YRDC, C1orf122, ENSG00000286552, RRAGC, RRAGC-DT, MYCBP, ENSG00000273637, RNA5SP44, MACF1, LOC130932201, LINC02811, MFSD2A, ZFP69, ENSG00000272145, CITED4, CTPS1, CCDC30, PPIH, P3H1, C1orf50, ENSG00000283580, ZNF691, ZNF691-DT,
MED8, SZT2, HYI, HYI-AS1, KDM4A, ENSG00000284989, ST3GAL3, ENSG00000236200, IPO13, ENSG00000288573, ATP6V0B, ENSG00000285649, LOC107984948, OOSP1P1, DMAP1, RNU5F-1, RNU5D-1, KIF2C, DYNLT4, ENSG00000290041, UROD, LINC01144, TESK2, ENSG00000288208, GPBP1L1,
MAST2, ENSG00000232467, PIK3R3, ENSG00000227857, LRRC41, UQCRH, NSUN4, CYP4A44P, LINC00853, ENSG00000225506, ENSG00000290102, LINC01562, EPS15-AS1, BTF3L4, AL591167.1, ECHDC2, MAGOH, MAGOH-DT, CDCP2, TTC4, PARS2, DHCR24, ENSG00000233203, AC096536.2, USP24,
AL603840.1, PLPP3, OMA1, AL035411.3, JUN, ENSG00000237352, LOC101926964, NFIA-AS1, PATJ, ENSG00000271200, USP1, PGM1, LINC01359, JAK1, ENSG00000288804, LEPR, LEPROT, SLC35D1, C1orf141, SERBP1, ENSG00000238139, GNG12-AS1, WLS, DEPDC1-AS1, ANKRD13C,
ANKRD13C-DT, LRRIQ3, FPGT, FPGT-TNNI3K, CRYZ, TYW3, RABGGTB, SNORD45C, MIR7156, USP33, MIGA1, RNA5SP21, FUBP1, ENSG00000233333, MGC27382, PTGFR, IFI44, PRKACB, SPATA1, GNG5, C1orf52, BCL10, ENSG00000223653, AC092807.3, ODF2L,
CLCA2, CLCA4, SH3GLB1, HS2ST1, SELENOF, PKN2, PKN2-AS1, KYAT3, RBMXL1, GBP3, GBP1, ZNF326, ENSG00000228175, BTBD8, EVI5, DIPK1A, MTF2, TMED5, CCDC18, FNBP1L, GCLM, ABCD3, AC118469.2, CNN3, ALG14,
AL683887.1, UBE2WP1, PTBP2, DPYD, SNX7, ENSG00000280040, PALMD, FRRS1, SLC71A1, ENSG00000288826, DBT, ENSG00000230287, CDC14A, SLC30A7, DPH5, DPH5-DT, LOC101928334, SLC25A24, AL359258.2, ENSG00000280186, EEIG2, PRPF38B, ENSG00000290126, STXBP3, GPSM2,
CLCC1, AL356488.2, SCARNA2, PSRC1, KCNC4, RBM15, RBM15-AS1, LAMTOR5, LAMTOR5-AS1, LRIF1, AL360270.3, CEPT1, DRAM2, DENND2D, WDR77, ATP5PB, RAP1A, INKA2, INKA2-AS1, CTTNBP2NL, MOV10, MAGI3, RSBN1, AL137856.1, DCLRE1B,
AP4B1, BCAS2, DENND2C, CSDE1, SIKE1, VANGL1, MAB21L3, ATP1A1-AS1, AL390066.1, IGSF3, LINC02868, PTGFRN, TTF2, CD101-AS1, LOC105378933, AL139420.2, WARS2, WARS2-AS1, NBPF8, EMBP1, AL592494.2, RNVU1-2A, ENSG00000281571, PEX11B, GNRHR2,
LIX1L-AS1, RBM8A, ENSG00000280778, ENSG00000289565, LIX1L, POLR3GL, ANKRD34A, LOC124904613, RNVU1-8, FMO5, CHD1L, NBPF11, RNVU1-22, RNVU1-27, H2BC18, H2BC20P, ENSG00000290792, BOLA1, H2AC21, SF3B4, OTUD7B, VPS45, ENSG00000285184, ANP32E, RNU2-17P,
APH1A, C1orf54, CIART, ENSG00000289041, CTSS, ARNT, SETDB1, AL590133.1, MLLT11, VPS72, PSMD4, RFX5, RFX5-AS1, PSMB4, POGZ, CGN, MRPL9, OAZ3, TDRKH, TDRKH-AS1, S100A10, AL450992.1, S100A11, LCEP1, IVL,
SPRR1A, SPRR3, ENSG00000234262, SPRR1B, SPRR2D, S100A8, S100A4, S100A16, S100A1, S100A13, CHTOP, ENSG00000271853, AL162258.2, ILF2, SLC27A3, GATAD2B, SLC39A1, MIR6737, AL358472.4, CREB3L4, JTB, JTB-DT, RPS27, NUP210L, AQP10,
IL6R, IL6R-AS1, UBE2Q1, ADAR, PBXIP1, PYGO2, ENSG00000271380, SHC1, MIR4258, ZBTB7B, ENSG00000289103, ADAM15, EFNA4, EFNA4-EFNA3, SLC50A1, GBA1, ENTREP3, SCAMP3, CLK2, RUSC1, RUSC1-AS1, MSTO1, AL353807.2, LOC124904686, SSR2,
LOC105371729, RAB25, TSACC, CCT3, MIR9-1HG, NES, AL590666.3, NTRK1, ARHGEF11, ETV3, CD1D, CADM3, OR10J6P, LOC101928264, DUSP23, ENSG00000279430, TAGLN2, IGSF9, SLAMF9, LINC01133, PEA15, DCAF8, PEX19, SLAMF7, TSTD1,
ENSG00000270149, AL592295.4, AL592295.5, DUSP12, ATF6, ATF6-DT, C1orf226, SH2D1B, UHMK1, UQCRBP2, UAP1, ENSG00000259788, MGST3, ALDH9A1, ENSG00000215838, POGK, TADA1, STYXL2, POU2F1, ENSG00000272205, CREG1, MPZL1, Z99943.1, ENSG00000250762, TIPRL,
AL031726.2, SLC19A2, Z99572.1, ENSG00000288139, KIFAP3, GORAB, GORAB-AS1, ENSG00000231424, FMO1, PRRC2C, METTL13, SUCO, PRDX6, PRDX6-AS1, AL139142.1, RC3H1, RC3H1-DT, RABGAP1L-DT, CACYBP, LOC105371622, MRPS14, COP1, ENSG00000236021, RASAL2, RASAL2-AS1,
C1orf220, FAM20B, TOR3A, ABL2, CEP350, AL353708.1, AL390718.1, ENSG00000230124, KIAA1614, IER5, ENSG00000289589, Metazoa_SRP, GLUL, LINC01686, LAMC2, NMNAT2, TSEN15, NIBAN1, SWT1, TRMT1L, TPR, ODR4, PDC-AS1, PTGS2, ENSG00000273129,
RO60, UCHL5, KCNT2, CFH, ENSG00000289697, ZBTB41, ENSG00000290127, LHX9, ENSG00000229989, AC105941.1, ENSG00000229747, ZNF281, AC104461.1, KIF14, CAMSAP2, INAVA, KIF21B, AL358473.1, PKP1, ARL8A, UBE2T, PPP1R12B, ENSG00000228288, AC098934.4, RABIF,
KLHL12, TMEM183A, ZC3H11A, ZBED6, AL592146.2, AL592146.1, PIK3C2B, LRRN2, CDK18, ELK4, RAB29, AC119673.1, SLC41A1, RAB7B, RASSF5, IL19, ENSG00000271680, C1orf116, ENSG00000237074, CD55, LINC01696, MIR205HG, LAMB3, G0S2, SERTAD4,
ENSG00000203706, RNU5A-8P, NEK2, NEK2-DT, DTL, INTS7, FLVCR1, FLVCR1-DT, RPS6KC1, PROX1, PROX1-AS1, SMYD2, PTPN14, CENPF, AL450990.1, KCTD3, GPATCH2, SPATA17, RRP15, TGFB2, ENSG00000232480, BPNT1, RAB3GAP2, ENSG00000231529, MARK1,
DUSP10, RNU6-403P, ENSG00000227925, TAF1A, TAF1A-AS1, BROX, AIDA, DISP1, TLR5, AL359979.1, CAPN8, LOC102723834, EPHX1, ENSG00000213032, SDE2, ENSG00000289341, H3-3A, LINC01703, LIN9, ENSG00000275406, COQ8A, H2AC25, H2BC26, RNF187, ENSG00000279306,
NUP133, ENSG00000223635, COG2, LOC124904546, TTC13, ARV1, EGLN1, TSNAX, TSNAX-DT, TSNAX-DISC1, ENSG00000287856, SIPA1L2, MAP10, PCNX2, ENSG00000251508, AL122008.1, RPS15P2, AL355472.2, AL161640.1, ENSG00000289057, LINC01348, TOMM20, SNORA14B, LYST, MTR,
CHRM3, KMO, MAP1LC3C, SDCCAG8, CEP170, ENSG00000224727, AKT3, ADSS2, COX20, BX323046.2, HNRNPU, DRC8, ENSG00000272195, ENSG00000230813, ZNF695, ZNF669, LINC02897, ENSG00000290683, ZNF496-DT, ENSG00000289728, SH3BP5L, MIR3124, ZNF672, WDR37, IDI1,
PFKP, ENSG00000229672, ENSG00000233117, MANCR, NET1, ENSG00000242147, ASB13, GDI2, LOC107984202, LINC00707, ENSG00000285988, LINC02676, LOC124902542, ENSG00000270111, ENSG00000289328, SFTA1P, ENSG00000228027, CELF2, ENSG00000289920, DHTKD1, CAMK1D, ENSG00000289395, RNU6ATAC39P, OPTN, ENSG00000289266,
MCM10, PHYH, SEPHS1, ENSG00000289585, PRPF18, FAM107B, CDNF, HSPA14, MSANTD7, MEIG1, OLAH, RSU1, LOC105376435, TRDMT1, VIM, SLC39A12, NSUN6, ARL5B, MIR1915HG, MIR1915, SKIDA1, DNAJC1, COMMD3, COMMD3-BMI1, BMI1,
C10orf67, C10orf67-AS1, KIAA1217, ARHGAP21, ENKUR, THNSL1, ENSG00000236894, ABI1, ACBD5, AL160291.1, RAB18, MKX, WAC, ENSG00000254635, SVIL, MTPAP, MAP3K8, ENSG00000289874, ZEB1, ZEB1-AS1, KIF5B, ENSG00000233825, EPC1, CCDC7, ENSG00000286409,
AL392046.1, FZD8, RNU6ATAC11P, ZNF239, ZNF32, RASSF4, TMEM72-AS1, AL353801.3, ZNF22-AS1, ZNF22, NCOA4, BMS1P1, ERCC6, AC069547.2, ENSG00000226200, ENSG00000227121, ZWINT, LOC124902546, TFAM, BICC1, CCDC6, ARID5B, ENSG00000289834, ZNF365, LOC283045,
ADO, EGR2, CTNNA3, SIRT1, HNRNPH3, PBLD, DNA2, SLC25A16, CCAR1, DDX50, KIFBP, VPS26A, SUPV3L1, HK1, TACR2, LOC124902444, AIFM2, TYSND1, SAR1A, PALD1, TBATA, PSAP, P4HA1, ECD, FAM149B1,
DNAJC9, DNAJC9-AS1, ENSG00000288559, MRPS16, ENSG00000227540, PPP3CB, PPP3CB-AS1, AC073389.1, CHCHD1, ENSG00000288823, ZSWIM8, ADK, AP3M1, SAMD8, VDAC2, COMTD1, SFTPA2, TMEM254, ENSG00000230091, ANXA11, TSPAN14, ENSG00000226659, GHITM, CERNA2, CCSER2,
AL844892.2, WAPL, WAPL-DT, ADIRF, SHLD2, GLUD1, AL138767.3, ATAD1, CFL1P1, LIPN, STAMBPL1, FAS, ACTA2, AL157394.3, LIPA, IFIT2, LOC124902477, IFIT3, IFIT1, IFIT5, KIF20B, AL157400.3, ANKRD1, PCGF5, BTAF1,
EXOC6, MYOF, FRA10AC1, PLCE1, NOC3L, HELLS, PAWRP1, ENSG00000234026, TCTN3, TLL2, TM9SF3, ARHGAP19, ARHGAP19-SLIT1, FRAT1, MMS19, UBTD1, MORN4, AVPI1, MARVELD1, DNMBP, ERLIN1, CHUK, ENSG00000227492, CWF19L1, BLOC1S2,
OLMALINC, ENSG00000289301, NDUFB8, ENSG00000255339, HIF1AN, SLF2, AL138762.1, MRPL43, TWNK, LZTS2, SFXN3, BTRC, OGA, KCNIP2-AS1, HPS6, LDB1, NOLC1, PITX3, GBF1, FBXL15, ACTR1A, SUFU, ARL3, SFXN2, TAF5,
SH3PXD2A-AS1, SH3PXD2A, STN1, LOC102724351, COL17A1, SFR1, GSTO1, GSTO2, ENSG00000228261, CFAP58, CFAP58-DT, XPNPEP1, ADD3, ADD3-AS1, AL360182.2, MXI1, LOC105378482, PDCD4, ENSG00000203497, TCF7L2, HABP2, ENSG00000288933, NHLRC2, DCLRE1A, ADRB1,
CCDC186, MIR2110, ENSG00000230165, AFAP1L2, ABLIM1, FHIP2A, ENSG00000227096, HSPA12A, ENO4, AL513324.1, RAB11FIP2, CASC2, FAM204A, LINC00867, CACUL1, SFXN4, PRDX3, ENSG00000228485, RGS10, LINC01153, ATE1, ENSG00000226864, AC063960.1, PLEKHA1, DMBT1,
FAM24B, C10orf88B, PSTK, IKZF5, BUB3, CHST15, FAM53B, EEF1AKMT2, ENSG00000258539, ABRAXAS2, AL731577.2, ENSG00000289280, CTBP2, AL157888.1, EDRF1, EDRF1-DT, AL158835.2, BCCIP, UROS, FANK1-AS1, LINC00601, MKI67, AL451069.2, ADAM8, SIRT3,
PSMD13, IFITM1, IFITM3, HRAS, LRRC56, TALDO1, SLC25A22, PANO1, TSPAN4, LINC02688, TOLLIP, TOLLIP-DT, KRTAP5-5, KRTAP5-6, NUP98, PGAP2, STIM1, STIM1-AS1, AC090587.2, RRM1, TRIM68, TRIM34, TRIM5, FHIP1B, CNGA4,
ARFIP2, TIMM10B, ENSG00000283977, MRPL17, ZNF215, AC087280.2, ZNF214, NLRP14, LOC283299, EIF3F, LMO1, SNORA3A, SNORA3B, DENND2B, DENND5A, IPO7, WEE1, SWAP70, LINC02709, SBF2, AMPD3, RNF141, IRAG1-AS1, EIF4G2, ZBED5,
ZBED5-AS1, MICAL2, PARVA, BMAL1, ENSG00000290083, FAR1, ENSG00000254791, RRAS2, COPB1, CYP2R1, MIR6073, C11orf58, RPS13, PIK3C2A, NUCB2, NCR3LG1, AC124798.2, SERGEF, MRGPRX3, LDHA, UEVLD, ZDHHC13, E2F8, NAV2, ENSG00000270607,
ENSG00000279266, PRMT3, CCDC34, LIN7C, BDNF-AS, KIF18A, METTL15, LINC02742, DNAJC24, DCDC1, PAX6, RCN1, EIF3M, QSER1, TCP11L1, CSTF3, CSTF3-DT, HIPK3, CD59, NAT10, ABTB2, ENSG00000220204, EHF, PDHX, APIP,
FJX1, AC090692.2, MIR3973, IFTAP, RAG2, LRRC4C, ALKBH3, ENSG00000246250, PRDM11, PHF21A, AMBRA1, ATG13, HARBI1, CSTPP1, NR1H3, ACP2, PSMC3, FNBP4, FOLH1, CNOT12, AP000781.1, SLC43A3, CLP1, CTNND1, DTX4,
LINC02739, ENSG00000255139, OSBP, PATL1, AP000640.1, MRPL16, PRPF19, ENSG00000257052, TKFC, DDB1, BEST1, SCGB2A1, EEF1G, ENSG00000289562, MTA2, ROM1, EML3, INTS5, LBHD1, UQCC3, POLR2G, TAF6L, AP001160.2, TMEM223, MIR6514,
NXF1, WDR74, ATL3, ENSG00000271100, NAA40, COX8A, ENSG00000256100, STIP1, ENSG00000288852, ENSG00000289486, BAD, GPR137, CCDC88B, LOC102723878, SF1, ENSG00000269038, MAP4K2, CDC42BPG, EHD1, PPP2R5B, ARL2, ARL2-SNX15, SNX15, ENSG00000270775, CAPN1,
CAPN1-AS1, POLA2, ENSG00000285816, AP000944.6, LOC105369344, FRMD8, ENSG00000275948, ENSG00000289259, MALAT1, ZNRD2, ENSG00000260233, MAP3K11, MUS81, FOSL1, SART1, ENSG00000254762, YIF1A, RIN1, SLC29A2, MRPL11, ZDHHC24, ACTN3, RBM14, RBM14-RBM4, SPTBN2,
SYT12, RHOD, KDM2A, ANKRD13D, CLCF1, ENSG00000256514, AP003419.3, RAD9A, CORO1B, AIP, PITPNM1, NUDT8, ALDH3B2, IGHMBP2, MRPL21, ENSG00000260877, LTO1, ENSG00000255539, NADSYN1, RNF121, XNDC1N, XNDC1N-ZNF705EP-ALG1L9P, MIR3165, INPPL1, ARHGEF17-AS1,
RELT, FAM168A, DNAJB13, AP001085.1, MIR548AL, RNF169, KLHL35, SERPINH1, UVRAG, ENSG00000255507, ACER3, AQP11, CLNS1A, NDUFC2, NDUFC2-KCTD14, ALG8, KCTD21-AS1, PRCP, DDIAS, ANKRD42, DLG2, TMEM126B, TMEM126A, ENSG00000254699, EED,
ENSG00000288809, FZD4, FZD4-DT, RAB38, MIR3166, ENSG00000279056, CHORDC1, ENSG00000280367, ENSG00000280093, SLC36A4, SMCO4, CEP295, MED17, PANX1, AP000943.1, ENSG00000255666, ENSG00000245552, SESN3, CEP126, ANGPTL5, YAP1, YAP1-DT, ENSG00000270868, BIRC3, TMEM123-DT,
MMP7, WTAPP1, MMP3, PDGFD, LINC02552, CASP5, CASP1, KBTBD3, ENSG00000254433, CWF19L2, ALKBH8, SLC35F2, CUL5, AP003307.1, NPAT, ATM, C11orf65, FDX1, MIR34BHG, PPP2R1B, CRYAB, DLAT, IL18, TEX12, PTS,
ZW10, BUD13, BUD13-DT, ZPR1, SIK3, AP000936.1, SMIM35, MPZL3, MPZL2, ENSG00000280032, UBE4A, ATP5MG, AP001267.1, ENSG00000285827, IFT46, ARCN1, RN7SL688P, HYOU1, VPS11, LOC124902769, HMBS, H2AX, HINFP, DRC12, RNF26,
USP2, USP2-AS1, NECTIN1, ENSG00000254854, LOC124902771, SORL1, SORL1-AS1, AP001977.1, MIR100HG, UBASH3B, JHY, CLMP, ZNF202, ENSG00000290080, OR10S1, SIAE, ENSG00000255045, MSANTD2, MSANTD2-AS1, CCDC15, CCDC15-DT, STT3A, ENSG00000149557, CHEK1, ENSG00000288907,
HYLS1, DDX25, PUS3, RNU4-86P, TIRAP, DCPS, TIRAP-AS1, ST3GAL4, GSEC, FLI1, ENSG00000289223, APLP2, AP000911.1, VPS26B, NCAPD3, NINJ2, RAD52, DCP1B, AC005342.1, TEAD4, AC005912.2, AKAP3, NDUFA9, ENSG00000255639, GALNT8,
GAU1, CD9, TNFRSF1A, LTBR, ENSG00000255966, MLF2, ATN1, U47924.1, PEX5, AC018653.1, CD163L1, ZNF705A, ENSG00000256904, A2ML1, M6PR, A2M, CLEC2B, OLR1, GABARAPL1, LINC02366, MANSC1, RPL23AP66, CREBL2, GPR19, APOLD1,
DDX47, RPL37AP9, GPRC5D-AS1, EMP1, ATF7IP, ENSG00000244573, ENSG00000290040, EPS8, AEBP2, SPX, SOX5, SOX5-AS1, DNAI7, ETFRF1, AC087239.1, ENSG00000289928, LMNTD1, RASSF8, RASSF8-AS1, C12orf71, STK38L, PPFIBP1, ENSG00000256056, AC009509.2, MRPS35,
ENSG00000256377, PTHLH, CCDC91, AC022364.1, FAR2, LINC00941, DDX11, DDX11-AS1, SINHCAF, DENND5B, ETFBKMT, ENSG00000276058, AMN1, AMN1-AS1, RESF1, ENSG00000255760, BICD1, BICD1-AS1, DNM1L, LINC02963, ENSG00000257718, PPHLN1, ZCRB1, TWF1, ENSG00000273015,
SCAF11, ENSG00000289046, SLC38A4-AS1, AMIGO2, PCED1B, AC008083.3, AC004241.4, HDAC7, AC121338.1, VDR, AC121338.2, SENP1, ASB8, CCDC184, AC024257.5, ENSG00000257763, ARF3, ENSG00000272822, PRKAG1, RHEBL1, TROAP, MCRS1, PRPF40B, TMBIM6, NCKAP5L
